Penicillium citrinum: curated Gene Ontology annotations
Source: UniProt-GOA
Evidence codes: EXP inferred from experiment; IDA direct assay; IMP mutant phenotype; ISS sequence or structural similarity

cytoplasm (cellular component, GO:0005737)
- PGKA (Phosphoglycerate kinase): located in, ISS

endoplasmic reticulum membrane (cellular component, GO:0005789)
- mlcD (3-hydroxy-3-methylglutaryl coenzyme A reductase mlcD): located in, ISS
- mlcC (Dihydro-ML-236C monooxygenase mlcC): located in, ISS

eukaryotic translation elongation factor 1 complex (cellular component, GO:0005853)
- Q69BZ7 (Elongation factor 1-beta): part of, ISS

extracellular region (cellular component, GO:0005576)
- Q9Y749 (Subtilisin-like serine protease Pen c 1): located in, IDA PMID:10103041

mitochondrion (cellular component, GO:0005739)
- PGKA: located in, ISS

cell redox homeostasis (biological process, GO:0045454)
- Q9Y8B8 (Peroxiredoxin Pen c 3): involved in, ISS

cellular response to oxidative stress (biological process, GO:0034599)
- Q9Y8B8: involved in, ISS

hydrogen peroxide catabolic process (biological process, GO:0042744)
- Q9Y8B8: involved in, ISS

mevastatin biosynthetic process (biological process, GO:0140877)
- mlcA (Compactin nonaketide synthase, polyketide synthase component): acts upstream of or within, IMP PMID:12172803
- mlcB (Compactin diketide synthase mlcB): acts upstream of or within, IDA PMID:12172803

proteolysis (biological process, GO:0006508)
- Q9Y755 (Subtilisin-like serine protease Pen c 2): involved in, ISS
- Q9Y749: involved in, IDA PMID:10103041; involved in, IDA PMID:7763554

L-tryptophan 2,3-dioxygenase activity (molecular function, GO:0004833)
- P0DUR8 (Indoleamine 2,3-dioxygenase qulI): enables, ISS

guanyl-nucleotide exchange factor activity (molecular function, GO:0005085)
- Q69BZ7: enables, ISS

indoleamine 2,3-dioxygenase activity (molecular function, GO:0033754)
- P0DUR8: enables, EXP PMID:32663343

mannosyl-oligosaccharide 1,2-alpha-mannosidase activity (molecular function, GO:0004571)
- MSDC (Mannosyl-oligosaccharide alpha-1,2-mannosidase): enables, EXP PMID:8452520

phosphoglycerate kinase activity (molecular function, GO:0004618)
- PGKA: enables, ISS

protein homodimerization activity (molecular function, GO:0042803)
- Q9Y8B8: enables, ISS

serine-type endopeptidase activity (molecular function, GO:0004252)
- Q9Y755: enables, ISS
- Q9Y749: enables, IDA PMID:10103041; enables, IDA PMID:7763554

thioredoxin peroxidase activity (molecular function, GO:0008379)
- Q9Y8B8: enables, ISS

thioredoxin-dependent peroxiredoxin activity (molecular function, GO:0140824)
- Q9Y8B8: enables, ISS
